Adipose-L1-NK
Homo sapiens, Enrichr library Azimuth 2023

Set type: marker genes of a cell type
Resource: https://azimuth.hubmapconsortium.org/

Genes (9):
- CCL4 (C-C motif chemokine ligand 4)
- CCL5 (C-C motif chemokine ligand 5)
- CD247 (CD247 molecule)
- KLRD1 (killer cell lectin like receptor D1)
- KLRF1 (killer cell lectin like receptor F1)
- NKG7 (natural killer cell granule protein 7)
- PYHIN1 (pyrin and HIN domain family member 1)
- SAMD3 (sterile alpha motif domain containing 3)
- TXK (TXK tyrosine kinase)
